Organism: Mus musculus
Source: Gene Ontology annotations
Aspect: biological process
Evidence codes: IEA electronic annotation; IGI genetic interaction; IMP mutant phenotype; ISO sequence orthology

Genes annotated directly (4):
- Adora1 (adenosine A1 receptor): acts upstream of or within, IGI with Gria1 (occurs in Purkinje cell; negatively regulates long-term synaptic depression) PMID:24259587; IMP (occurs in Purkinje cell; negatively regulates long-term synaptic depression) PMID:24259587
- Ager (advanced glycosylation end product-specific receptor): involved in, IEA; ISO
- Fmr1 (fragile X messenger ribonucleoprotein 1): involved in, IMP PMID:11438589
- Nr3c1 (nuclear receptor subfamily 3, group C, member 1): involved in, ISO

GO term: negative regulation of long-term synaptic depression
Any process that stops, prevents or reduces the frequency, rate or extent of long term synaptic depression.
Identifier: GO:1900453
Synonyms: down regulation of long term synaptic depression; down-regulation of long term synaptic depression; downregulation of long term synaptic depression
Parent terms: is a negative regulation of biological process; is a positive regulation of synaptic transmission; is a regulation of long-term synaptic depression
Regulates: negatively regulates long-term synaptic depression
